Organism: Homo sapiens
Source: DisGeNET, all sources
Class: Congenital Abnormality

Score 0.1 to 0.3 (7):
EP300 MYH3 NHLH1 SMC1A WDR37 TBCK EP300-AS1

Score below 0.1, mostly text-mined (73):
SOX4, FMR1, HTC2, MTHFR, RPS6KA3, SOX11, TBCE, AGRP, AR, BMP4, CREBBP, ETS1, FBN1, FBN2, FGD1, FGFR3, FGFR2, GRIK3, GRIK4, IGF2, INSR, KRT7, LMNA, MCL1, MECP2,
MTHFD1, NF1, PIGA, PMP22, PPP3CA, PTPN11, NECTIN1, SH3BP2, TAL1, TAFAZZIN, TCF12, TFDP1, TGFA, TGFBR2, THRB, SUMO1, ZIC1, NAA10, ARTN, SLC33A1, TBX4, MED12, AKT3, PQBP1, STAG2,
MAPRE2, IL1RAPL1, TAB2, CAMTA1, MMACHC, TBX22, SCLY, PIGT, WWOX, TMCO1, OSGEP, FRMD4A, TBL1XR1, ZIC4, PIGO, PIGY, G6PC3, FOXP2, ARL6IP6, GLIS3, SF3B2, PTF1A, DUX4

Disease: Dysmorphism
UMLS: C1737329
